# cellular response to tumor cell (GO:0071228)

Organism: Homo sapiens
Source: miEAA, GO Annotations indirect mature

microRNAs (291):
hsa-let-7c-5p, hsa-miR-1-3p, hsa-miR-101-3p, hsa-miR-101-5p, hsa-miR-106a-5p, hsa-miR-106b-5p, hsa-miR-107, hsa-miR-10b-3p, hsa-miR-10b-5p, hsa-miR-1180-5p, hsa-miR-1202, hsa-miR-1236-5p, hsa-miR-1237-3p, hsa-miR-1248, hsa-miR-1271-5p, hsa-miR-1277-3p, hsa-miR-128-3p, hsa-miR-129-5p, hsa-miR-1298-3p, hsa-miR-130a-3p, hsa-miR-130a-5p, hsa-miR-130b-3p, hsa-miR-130b-5p, hsa-miR-134-5p, hsa-miR-135a-5p,
hsa-miR-135b-5p, hsa-miR-139-5p, hsa-miR-144-3p, hsa-miR-146a-5p, hsa-miR-148a-3p, hsa-miR-148b-3p, hsa-miR-152-3p, hsa-miR-152-5p, hsa-miR-1537-5p, hsa-miR-155-3p, hsa-miR-155-5p, hsa-miR-15a-5p, hsa-miR-15b-5p, hsa-miR-16-1-3p, hsa-miR-16-5p, hsa-miR-17-3p, hsa-miR-17-5p, hsa-miR-181a-5p, hsa-miR-181c-5p, hsa-miR-182-5p, hsa-miR-183-5p, hsa-miR-186-3p, hsa-miR-18a-3p, hsa-miR-18a-5p, hsa-miR-18b-5p,
hsa-miR-191-5p, hsa-miR-1914-3p, hsa-miR-194-3p, hsa-miR-195-5p, hsa-miR-196a-5p, hsa-miR-200b-3p, hsa-miR-200c-3p, hsa-miR-204-5p, hsa-miR-205-5p, hsa-miR-2054, hsa-miR-20a-5p, hsa-miR-20b-5p, hsa-miR-210-5p, hsa-miR-211-5p, hsa-miR-2116-3p, hsa-miR-212-5p, hsa-miR-216a-3p, hsa-miR-224-5p, hsa-miR-2277-3p, hsa-miR-23a-3p, hsa-miR-23b-3p, hsa-miR-23c, hsa-miR-24-3p, hsa-miR-25-3p, hsa-miR-27a-3p,
hsa-miR-27b-3p, hsa-miR-2861, hsa-miR-296-5p, hsa-miR-298, hsa-miR-29b-1-5p, hsa-miR-29b-3p, hsa-miR-301a-3p, hsa-miR-301b-3p, hsa-miR-302a-3p, hsa-miR-302b-3p, hsa-miR-302c-3p, hsa-miR-302d-3p, hsa-miR-302e, hsa-miR-3064-5p, hsa-miR-3065-5p, hsa-miR-30a-3p, hsa-miR-30a-5p, hsa-miR-30b-5p, hsa-miR-30c-5p, hsa-miR-30d-5p, hsa-miR-30e-5p, hsa-miR-31-3p, hsa-miR-3118, hsa-miR-3119, hsa-miR-3124-3p,
hsa-miR-3126-3p, hsa-miR-3127-3p, hsa-miR-3136-5p, hsa-miR-3154, hsa-miR-3158-3p, hsa-miR-3175, hsa-miR-3179, hsa-miR-3184-5p, hsa-miR-3187-3p, hsa-miR-3189-3p, hsa-miR-3194-3p, hsa-miR-3202, hsa-miR-323a-3p, hsa-miR-326, hsa-miR-335-3p, hsa-miR-335-5p, hsa-miR-34a-5p, hsa-miR-34b-3p, hsa-miR-34c-5p, hsa-miR-3609, hsa-miR-3616-5p, hsa-miR-363-3p, hsa-miR-363-5p, hsa-miR-3666, hsa-miR-3670,
hsa-miR-3681-3p, hsa-miR-3689d, hsa-miR-372-3p, hsa-miR-373-3p, hsa-miR-378a-3p, hsa-miR-3929, hsa-miR-3940-5p, hsa-miR-3942-3p, hsa-miR-3975, hsa-miR-410-3p, hsa-miR-423-5p, hsa-miR-424-5p, hsa-miR-4257, hsa-miR-4274, hsa-miR-4290, hsa-miR-4295, hsa-miR-4304, hsa-miR-4326, hsa-miR-4330, hsa-miR-4426, hsa-miR-4435, hsa-miR-4436a, hsa-miR-4436b-3p, hsa-miR-4439, hsa-miR-4443,
hsa-miR-4446-5p, hsa-miR-4476, hsa-miR-4478, hsa-miR-449a, hsa-miR-449b-5p, hsa-miR-4507, hsa-miR-4511, hsa-miR-4513, hsa-miR-4539, hsa-miR-454-3p, hsa-miR-455-3p, hsa-miR-4632-5p, hsa-miR-4633-3p, hsa-miR-4639-3p, hsa-miR-4639-5p, hsa-miR-4647, hsa-miR-4662b, hsa-miR-4666a-5p, hsa-miR-4682, hsa-miR-4687-3p, hsa-miR-4691-5p, hsa-miR-4693-3p, hsa-miR-4700-3p, hsa-miR-4701-5p, hsa-miR-4708-3p,
hsa-miR-4709-3p, hsa-miR-4717-3p, hsa-miR-4735-3p, hsa-miR-4749-3p, hsa-miR-4753-3p, hsa-miR-4755-5p, hsa-miR-4793-5p, hsa-miR-4796-3p, hsa-miR-4800-5p, hsa-miR-495-3p, hsa-miR-497-5p, hsa-miR-499a-3p, hsa-miR-499b-3p, hsa-miR-5000-3p, hsa-miR-5002-5p, hsa-miR-5006-3p, hsa-miR-5088-3p, hsa-miR-5100, hsa-miR-512-3p, hsa-miR-514a-3p, hsa-miR-514b-3p, hsa-miR-515-5p, hsa-miR-5193, hsa-miR-5194, hsa-miR-5196-3p,
hsa-miR-519d-3p, hsa-miR-519d-5p, hsa-miR-519e-5p, hsa-miR-520a-3p, hsa-miR-520b-3p, hsa-miR-520c-3p, hsa-miR-520d-3p, hsa-miR-520e-3p, hsa-miR-520g-3p, hsa-miR-520h, hsa-miR-526b-3p, hsa-miR-543, hsa-miR-548aa, hsa-miR-548ah-5p, hsa-miR-548ap-3p, hsa-miR-548au-3p, hsa-miR-548b-3p, hsa-miR-548s, hsa-miR-548t-3p, hsa-miR-5580-5p, hsa-miR-5586-3p, hsa-miR-561-3p, hsa-miR-5688, hsa-miR-5691, hsa-miR-5695,
hsa-miR-573, hsa-miR-588, hsa-miR-618, hsa-miR-623, hsa-miR-627-3p, hsa-miR-629-5p, hsa-miR-642a-3p, hsa-miR-642b-3p, hsa-miR-6499-3p, hsa-miR-6500-5p, hsa-miR-6504-5p, hsa-miR-6515-5p, hsa-miR-6516-5p, hsa-miR-660-3p, hsa-miR-6721-5p, hsa-miR-6732-5p, hsa-miR-6734-5p, hsa-miR-6735-5p, hsa-miR-6738-5p, hsa-miR-6745, hsa-miR-6749-3p, hsa-miR-6756-3p, hsa-miR-6761-3p, hsa-miR-6761-5p, hsa-miR-6762-5p,
hsa-miR-6768-5p, hsa-miR-6771-3p, hsa-miR-6792-3p, hsa-miR-6794-3p, hsa-miR-6805-3p, hsa-miR-6809-5p, hsa-miR-6826-5p, hsa-miR-6832-3p, hsa-miR-6838-5p, hsa-miR-6839-3p, hsa-miR-6845-5p, hsa-miR-6847-5p, hsa-miR-6851-5p, hsa-miR-6854-5p, hsa-miR-6855-3p, hsa-miR-6857-3p, hsa-miR-6868-3p, hsa-miR-6868-5p, hsa-miR-6874-5p, hsa-miR-6876-5p, hsa-miR-6878-5p, hsa-miR-6879-5p, hsa-miR-6880-5p, hsa-miR-6888-5p, hsa-miR-711,
hsa-miR-7114-3p, hsa-miR-744-5p, hsa-miR-7843-5p, hsa-miR-7974, hsa-miR-8060, hsa-miR-8071, hsa-miR-8083, hsa-miR-873-5p, hsa-miR-885-3p, hsa-miR-889-5p, hsa-miR-9-3p, hsa-miR-9-5p, hsa-miR-92a-3p, hsa-miR-93-5p, hsa-miR-935, hsa-miR-96-5p
